# canalicular bile acid transmembrane transporter activity

Organism: Mus musculus
Source: Gene Ontology annotations
Aspect: molecular function
Evidence codes: IBA biological aspect of ancestor; IEA electronic annotation; IMP mutant phenotype; ISO sequence orthology; ISS sequence or structural similarity

The directed movement of bile acid and bile salts out of a hepatocyte and into the bile canaliculus by means of an agent such as a transporter or pore. Bile canaliculi are the thin tubes formed by hepatocyte membranes. Bile acids are any of a group of steroid carboxylic acids occurring in bile, where they are present as the sodium salts of their amides with glycine or taurine.

Genes annotated directly (1):
- Abcb11 (ATP-binding cassette, sub-family B member 11): enables, IMP PMID:23764895; ISS; IBA; ISO; 1 more

Identifier: GO:0015126
Parent terms: is a bile acid transmembrane transporter activity
